# NAD+ kinase activity

Organism: Schizosaccharomyces pombe
Source: Gene Ontology annotations
Aspect: molecular function
Evidence codes: IBA biological aspect of ancestor; IEA electronic annotation; ISO sequence orthology

Catalysis of the reaction: ATP + NAD+ = ADP + H+ + NADP+.

Genes annotated directly (4):
- pos5 (NADH kinase Pos5): enables, IEA
- SPOM_SPAC1B1.02C (NAD/NADH kinase): enables, ISO; IBA; IEA
- SPOM_SPAC3H5.11 (NAD/NADH kinase): enables, ISO; IBA
- SPOM_SPCC24B10.02C (NAD/NADH kinase): enables, ISO; IBA; IEA

Identifier: GO:0003951
Synonyms: NAD kinase activity
Parent terms: is a kinase activity; is a phosphotransferase activity, alcohol group as acceptor
